Organism: Homo sapiens
Source: Harmonizome dataset DisGeNET Gene-Phenotype Associations
Set type: phenotype
Association: gene-phenotype associations curated from genetic association studies
Measurement: genetic association by data aggregation from genome-wide association and other genetic association studies

Genes (170):
GRM5, NKX2-5, NPY, ACR, EGF, HLA-B, CHRNA7, NF2, ADCY5, MEFV, CUX1, TET2, CHRNB2, CDH23, PML, NPM1, RYR2, TPM3, PFN2, MME, AFG3L2, CHRNB3, ITGB3, ACHE, PER2,
IL12A, TLR4, GFER, TNFRSF1A, ADRA1A, GJB2, OPRM1, ZBTB16, S100A1, GCDH, RARA, MYD88, CACNA1A, GRXCR1, FOXI1, GYG1, ASIC3, SCN5A, HINT1, NT5E, GJA1, DBH, NPPA, TRPM4, CHRNA4,
CACNB4, CYP3A5, IRF2BP2, IFNA13, CCHCR1, PGR, SLC26A4, KCNJ10, EPOR, KLRC4, CCL2, SCN2A, SPAG9, BRAF, TBL1XR1, TES, ERAP1, NAGA, CCR1, GLA, TECRL, SH2B3, PRIMA1, STRN4, STAT5B,
IGF1, MYO7A, CRY1, CYP2D6, ATP1A2, STRC, AVP, SLC12A3, COMT, HRH4, CLCNKB, NOP56, SGSH, SCN1B, ADRB1, CALM1, CHRNA6, CALM3, COL3A1, TUBB6, KCNA1, PRKAR1A, GCG, HFE, ABCB1,
CALM2, IL10, UBAC2, PANK2, GFAP, CASP9, ADRB2, CAD, FAS, SPG7, GATA2, CHRNB4, JAK2, ZGLP1, C4A, ERF, VHL, LGI1, KCNJ13, B2M, CASQ2, BCOR, TAC1, DKK1, MYL2,
ADA2, CTNNB1, APOE, NTRK1, NUMA1, SELENBP1, FES, SLC25A4, CLCN1, EHMT1, DSPP, THPO, IFNA1, CKMT1B, SPRTN, DPP4, CNNM2, NABP1, AIP, TRDN, CACNA1G, FKRP, S100B, SHBG, PDGFB,
COCH, SRY, CCND1, IL1B, SLC1A3, TMEM94, GLP1R, IL23R, PTPN22, MEN1, STAT3, MPL, CHRNA3, TPK1, PAEP, FLI1, JUP, FIP1L1, STAT4, MVK

Gene set: Vertigo
An abnormal sensation of spinning while the body is actually stationary. (Human Phenotype Ontology, HP_0002321)
Link: https://www.disgenet.org/browser/0/1/0/C0042571
